Organism: Danio rerio
Source: Alliance of Genome Resources disease annotations
Evidence codes: IEA electronic annotation

Associated genes (2):
- scn4ab (sodium channel, voltage-gated, type IV, alpha, b): implicated via orthology, IEA based on SCN4A (Hsa)
- scn4aa (sodium channel, voltage-gated, type IV, alpha, a): implicated via orthology, IEA based on SCN4A (Hsa)

Disease: congenital myopathy 22A
A congenital myopathy that is characterized by onset of muscle weakness in utero or soon after birth and that has material basis in homozygous or compound heterozygous mutation in the SCN4A gene on chromosome 17q23. Biallelic mutation in the SCN4A gene also causes severe fetal congenital myopathy 22B.
Identifier: DOID:0081354
Synonyms: classic congenital myopathy 22A; CMYO22A; CMYP22A
Parent terms: is a autosomal recessive disease; is a congenital myopathy
